Gene list: Arthritis, Experimental
Species: Homo sapiens
Database: Enrichr library DisGeNET
Set type: genes associated with a disease
Resource: https://www.disgenet.org

Genes (43):
- LEP (leptin)
- PTGER4 (prostaglandin E receptor 4)
- ACSL5 (acyl-CoA synthetase long chain family member 5)
- DNMT1 (DNA methyltransferase 1)
- IL10 (interleukin 10)
- TNFRSF11B (TNF receptor superfamily member 11b)
- GSK3B (glycogen synthase kinase 3 beta)
- MMP3 (matrix metallopeptidase 3)
- RAG2 (recombination activating 2)
- IL33 (interleukin 33)
- IFNG (interferon gamma)
- CP (ceruloplasmin)
- IL6 (interleukin 6)
- FCGR1A (Fc gamma receptor Ia)
- ACSL1 (acyl-CoA synthetase long chain family member 1)
- ABCB1 (ATP binding cassette subfamily B member 1)
- IL33R (interleukin 33 receptor)
- CAT (catalase)
- CD69 (CD69 molecule)
- MPO (myeloperoxidase)
- TNF (tumor necrosis factor)
- SAA1 (serum amyloid A1)
- ACSL4 (acyl-CoA synthetase long chain family member 4)
- CALCA (calcitonin related polypeptide alpha)
- IL17A (interleukin 17A)
- SFRP4 (secreted frizzled related protein 4)
- STAT1 (signal transducer and activator of transcription 1)
- COL2A1 (collagen type II alpha 1 chain)
- DNASE2 (deoxyribonuclease 2, lysosomal)
- ADIPOQ (adiponectin, C1Q and collagen domain containing)
- EGFR (epidermal growth factor receptor)
- MIR26A1 (microRNA 26a-1)
- TAC1 (tachykinin precursor 1)
- IL13 (interleukin 13)
- VEGFA (vascular endothelial growth factor A)
- STAT3 (signal transducer and activator of transcription 3)
- AHR (aryl hydrocarbon receptor)
- MIR152 (microRNA 152)
- IL4 (interleukin 4)
- CRP (C-reactive protein)
- ALB (albumin)
- IL1B (interleukin 1 beta)
- TXNDC5 (thioredoxin domain containing 5)
